Inh L1 LAMP5 PVRL2 - Brain
Homo sapiens, Enrichr library HuBMAP ASCTplusB augmented 2022

Set type: marker genes of a cell type
Resource: https://hubmapconsortium.github.io/ccf-asct-reporter/

Genes (104):
- SERTM1 (serine rich and transmembrane domain containing 1)
- ATL1 (atlastin GTPase 1)
- CACNG3 (calcium voltage-gated channel auxiliary subunit gamma 3)
- HPCA (hippocalcin)
- CBLN2 (cerebellin 2 precursor)
- KIAA0319 (KIAA0319)
- KCNT1 (potassium sodium-activated channel subfamily T member 1)
- DOCK3 (dedicator of cytokinesis 3)
- KRT222 (keratin 222)
- GPR26 (G protein-coupled receptor 26)
- ACSL6 (acyl-CoA synthetase long chain family member 6)
- SV2B (synaptic vesicle glycoprotein 2B)
- FAM163B (family with sequence similarity 163 member B)
- MPPED1 (metallophosphoesterase domain containing 1)
- NAPB (NSF attachment protein beta)
- HTR5A (5-hydroxytryptamine receptor 5A)
- HTR2A (5-hydroxytryptamine receptor 2A)
- EIF4E1B (eukaryotic translation initiation factor 4E family member 1B)
- BTBD8 (BTB domain containing 8)
- PTPN5 (protein tyrosine phosphatase non-receptor type 5)
- RBFOX1 (RNA binding fox-1 homolog 1)
- DRD5 (dopamine receptor D5)
- CABP1 (calcium binding protein 1)
- LRTM2 (leucine rich repeat transmembrane protein 2)
- CLEC2L (C-type lectin domain family 2 member L)
- SYT5 (synaptotagmin 5)
- ANO3 (anoctamin 3)
- RELN (reelin)
- GPR88 (G protein-coupled receptor 88)
- CAMK2A (calcium/calmodulin dependent protein kinase II alpha)
- SLC4A8 (solute carrier family 4 member 8)
- GABRG1 (gamma-aminobutyric acid type A receptor subunit gamma1)
- SYN2 (synapsin II)
- ANK2 (ankyrin 2)
- MEPE (matrix extracellular phosphoglycoprotein)
- OR14I1 (olfactory receptor family 14 subfamily I member 1)
- KCNS2 (potassium voltage-gated channel modifier subfamily S member 2)
- GABRA1 (gamma-aminobutyric acid type A receptor subunit alpha1)
- ERICH3 (glutamate rich 3)
- CAMK1G (calcium/calmodulin dependent protein kinase IG)
- WDR17 (WD repeat domain 17)
- RUFY3 (RUN and FYVE domain containing 3)
- TCEAL6 (transcription elongation factor A like 6)
- MTMR7 (myotubularin related protein 7)
- SMIM43 (small integral membrane protein 43)
- HMGCLL1 (3-hydroxy-3-methylglutaryl-CoA lyase like 1)
- CCK (cholecystokinin)
- SLC25A27 (solute carrier family 25 member 27)
- SVOP (SV2 related protein)
- SLC60A1 (solute carrier family 60 member 1)
- PTPRT (protein tyrosine phosphatase receptor type T)
- PCP4L1 (Purkinje cell protein 4 like 1)
- SLC1A2 (solute carrier family 1 member 2)
- CBLN4 (cerebellin 4 precursor)
- ARHGEF33 (Rho guanine nucleotide exchange factor 33)
- TRPC3 (transient receptor potential cation channel subfamily C member 3)
- GABRA4 (gamma-aminobutyric acid type A receptor subunit alpha4)
- SCN2B (sodium voltage-gated channel beta subunit 2)
- NWD2 (NACHT and WD repeat domain containing 2)
- GRM5 (glutamate metabotropic receptor 5)
- AK5 (adenylate kinase 5)
- HS3ST5 (heparan sulfate-glucosamine 3-sulfotransferase 5)
- NGB (neuroglobin)
- CREG2 (cellular repressor of E1A stimulated genes 2)
- TRIM2 (tripartite motif containing 2)
- SLC30A10 (solute carrier family 30 member 10)
- FAM13C (family with sequence similarity 13 member C)
- DNAJC6 (DnaJ heat shock protein family (Hsp40) member C6)
- EFR3B (EFR3 homolog B)
- CHRM1 (cholinergic receptor muscarinic 1)
- HCN1 (hyperpolarization activated cyclic nucleotide gated potassium channel 1)
- PHF24 (PHD finger protein 24)
- LL0XNC01-16G2.1
- SYNPR (synaptoporin)
- GAD2 (glutamate decarboxylase 2)
- WIF1 (Wnt inhibitory factor 1)
- GABRA5 (gamma-aminobutyric acid type A receptor subunit alpha5)
- HS6ST3 (heparan sulfate 6-O-sulfotransferase 3)
- VSNL1 (visinin like 1)
- RP11-707M1.1
- AKAP6 (A-kinase anchoring protein 6)
- CARTPT (CART prepropeptide)
- CTXN3 (cortexin 3)
- C4orf50 (chromosome 4 open reading frame 50)
- VSTM2A (V-set and transmembrane domain containing 2A)
- RUNDC3B (RUN domain containing 3B)
- VWC2L (von Willebrand factor C domain containing 2 like)
- VIP (vasoactive intestinal peptide)
- KCNC2 (potassium voltage-gated channel subfamily C member 2)
- DLGAP2 (DLG associated protein 2)
- MCHR2 (melanin concentrating hormone receptor 2)
- LGI1 (leucine rich glioma inactivated 1)
- CPNE6 (copine 6)
- ATP8A2 (ATPase phospholipid transporting 8A2)
- SLC4A10 (solute carrier family 4 member 10)
- RXFP1 (relaxin family peptide receptor 1)
- FGF14 (fibroblast growth factor 14)
- RUNDC3A (RUN domain containing 3A)
- SOHLH1 (spermatogenesis and oogenesis specific basic helix-loop-helix 1)
- SSTR3 (somatostatin receptor 3)
- TAFA1 (TAFA chemokine like family member 1)
- TMEM130 (transmembrane protein 130)
- DNM3 (dynamin 3)
- FRRS1L (ferric chelate reductase 1 like)
